Organism: Danio rerio
Source: Gene Ontology annotations
Aspect: biological process
Evidence codes: IEA electronic annotation

Genes annotated directly: involved in, IEA (7):
- fmn2a (formin 2a)
- spire2
- fmn2b (formin 2b)
- zgc:114123 (zgc:114123)
- spire1b
- fmn1 (formin 1)
- spire1a

Further genes annotated to more specific terms (4):
actr2b actr2a jmy washc1

GO term: actin nucleation
The initial step in the formation of an actin filament, in which actin monomers combine to form a new filament. Nucleation is slow relative to the subsequent addition of more monomers to extend the filament.
Identifier: GO:0045010
Synonyms: actin filament nucleation
Parent terms: is a actin filament organization
Child terms with annotated genes: Arp2/3 complex-mediated actin nucleation (4); 'de novo' actin filament nucleation (1)
